TG(20:4(8Z,11Z,14Z,17Z)/24:1(15Z)/20:5(5Z,8Z,11Z,14Z,17Z))
Homo sapiens, Harmonizome dataset HMDB Metabolites of Enzymes

Link: http://www.hmdb.ca/metabolites/HMDB55607
Set type: metabolite
Association: protein-metabolite associations by manual literature curation
Measurement: association by literature curation

Genes (34):
CPT1A MGLL LIPG PNLIPRP1 DGAT2 SLC27A1 PNPLA3 PNLIPRP2 CPT1B MOGAT1 LIPF CEL PNPLA4 APOB PNLIP PLB1 CES1 LIPE APOA4 CD36 CPT2 MOGAT2 MTTP CETP APOA5
LIPC DGAT1 APOA1 MOGAT3 LIPA P4HB APOC3 LPL APOE
